Organism: Mus musculus
Source: Gene Ontology annotations
Aspect: biological process
Evidence codes: IDA direct assay; IMP mutant phenotype; ISO sequence orthology; ISS sequence or structural similarity

Genes annotated directly (7):
- Ankle2 (ankyrin repeat and LEM domain containing 2): involved in, ISS; ISO
- Atxn1 (ataxin 1): acts upstream of or within, IMP (negatively regulates phosphorylation) PMID:18216249
- Atxn7 (ataxin 7): acts upstream of or within, IMP (negatively regulates phosphorylation) PMID:18216249
- Birc3 (baculoviral IAP repeat-containing 3): involved in, IMP (happens during negative regulation of necroptotic process; has input Mapk3) PMID:21052097
- Dynll1 (dynein light chain LC8-type 1): involved in, ISO
- Prkrip1 (Prkr interacting protein 1 (IL11 inducible)): acts upstream of or within, IDA PMID:12679338
- Sirt1 (sirtuin 1): involved in, IMP PMID:17612497; ISO

Further genes annotated to more specific terms (237):
2610042L04Rik, Acp4, Adar, Adarb1, Adipoq, Adora2a, Ager, Agt, Aida, Ajuba, Akt1s1, Angpt1, Apc, Arrb1, Atg14, Bag1, Bak1, Bax, Bdkrb1, Bdkrb2, C9orf72, Cactin, Cadm1, Cadm4, Casp3,
Cav1, Cav3, Ccnb1, Cd109, Cd300a, Cdk5rap1, Cdk5rap2, Cdk5rap3, Cdkn1a, Cdkn1b, Cdkn2a, Cdkn2c, Ceacam1, Cep43, Cep85, Chmp6, Chp1, Cib1, Cnksr3, Coro1c, Cox11, Csk, Ctdsp1, Ctdsp2, Ctdspl,
Dapk1, Daxx, Dbndd2, Ddr2, Deptor, Dmtn, Dnaja1, Dnajc3, Drd1, Drd2, Drd5, Dtnbp1, Dusp10, Dusp6, Dusp7, Dvl1, Dyrk1a, Epm2a, Errfi1, Fabp4, Fbln1, Fbxo7, Fem1a, Fkbp8, Gadd45a,
Gadd45b, Gadd45g, Garem1, Gbp4, Gckr, Gfra2, Ggnbp2, Gprc5a, Grk2, Gsk3b, Gskip, Gstp1, Gstp2, Hgf, Hipk3, Hmgcr, Hnf1a, Hnf4a, Hnrnpu, Hspa4, Ibtk, Ift54, Igf1, Igfbp3, Il18,
Il2, Il6, Ilk, Impact, Inca1, Inpp5j, Inpp5k, Inppl1, Insm1, Insr, Itgb1bp1, Jun, Kat2b, Kirrel1, Kirrel2, Klhl31, Lats1, Lats2, Lrrk1, Lyn, Mapk7, Mapk8ip1, Mas1, Men1, Met,
Mfsd8, Midn, Mir26a-1, Mir26a-2, Mir26b, Mllt1, Mstn, Mtor, Nf1, Nf2, Niban1, Nnt, Nolc1, Npm1, Nppa, Nprl2, Nup62, Obox4, Ogt, Paqr3, Pard3, Pard6a, Parp14, Pax6, Pbk,
Pcp4, Pdcd4, Pebp1, Pecam1, Pibf1, Pkia, Pkib, Pkig, Pkn1, Plec, Ppargc1a, Ppia, Ppm1e, Ppp1r15a, Ppp1r15b, Ppp4c, Ppp5c, Prdx3, Prkar1a, Prkca, Prkdc, Prkn, Prpsap1, Prr5l, Psen1,
Psen2, Pten, Ptgis, Ptk6, Ptpn1, Ptpn13, Ptpn2, Ptpn22, Ptpn5, Ptpn6, Ptprc, Ptprj, Pycard, Rabgef1, Rassf2, Rb1, Rgn, Rgs14, Rps23rg1, Rtraf, Samsn1, Sfrp1, Sfrp2, Sfrp5, Sh2d1b1,
Sh3bp5, Shb, Sirt2, Slfn1, Slit2, Smyd3, Socs1, Socs4, Socs5, Spag9, Spink1, Spry1, Spry2, Spry4, Srcin1, Stk38, Taf7, Tardbp, Tfap4, Thy1, Tigar, Tmed2, Trib3, Trp73, Tsc2,
Tsg101, Ttc36, Ubash3b, Vps25, Wee2, Wnk1, Wnk4, Zbed3, Zc3h12a, Zfp418, Zfyve28, Zgpat

GO term: negative regulation of phosphorylation
Any process that stops, prevents or decreases the rate of addition of phosphate groups to a molecule.
Identifier: GO:0042326
Synonyms: down regulation of phosphorylation; down-regulation of phosphorylation; downregulation of phosphorylation
Parent terms: is a regulation of phosphorylation; is a negative regulation of phosphate metabolic process
Regulates: negatively regulates phosphorylation
Child terms with annotated genes: negative regulation of protein phosphorylation (223); negative regulation of kinase activity (142)
